# mitotic spindle midzone assembly

Organism: Homo sapiens
Source: Harmonizome dataset GO Biological Process Annotations 2023
Set type: biological process
Association: gene-biological process associations from curated gene annotations
Measurement: association by literature curation

The cell cycle process, occurring during anaphase, in which the aggregation, arrangement and bonding together of a set of components forms the spindle midzone. (Gene Ontology, GO_0051256)

Genes (11):
AURKC, KIF4A, INCENP, CDCA8, RACGAP1, MAP10, KIF4B, KIF23, PRC1, BIRC5, AURKB

Link: http://amigo.geneontology.org/amigo/term/GO_0051256
